Set: PI3
Species: Homo sapiens
Database: Harmonizome dataset Pathway Commons Protein-Protein Interactions
Description: peptidase inhibitor 3, skin-derived. This gene encodes an elastase-specific inhibitor that functions as an antimicrobial peptide against Gram-positive and Gram-negative bacteria, and fungal pathogens. The protein contains a WAP-type four-disulfide core (WFDC) domain, and is thus a member of the WFDC domain family. Most WFDC gene members are localized to chromosome 20q12-q13 in two clusters: centromeric and telomeric. This gene belongs to the centromeric cluster. Expression of this gene is upgulated by bacterial lipopolysaccharides and cytokines. [provided by RefSeq, Oct 2014] (NCBI Entrez Gene Database, 5266)
Link: http://www.ncbi.nlm.nih.gov/gene/5266
Set type: interacting protein
Association: protein-protein associations from low-throughput or high-throughput protein-protein interaction data
Measurement: association by data aggregation

Genes (5):
- CELA1 (chymotrypsin like elastase 1)
- CSTA (cystatin A)
- EVPL (envoplakin)
- KRT1 (keratin 1)
- LORICRIN (loricrin cornified envelope precursor protein)
